transcription regulator complex
Saccharomyces cerevisiae S288C, Gene Ontology annotations

A protein complex that is capable of associating with DNA by direct binding, or via other DNA-binding proteins or complexes, and regulating transcription.

Identifier: GO:0005667
Parent terms: is a protein-containing complex
Child terms with annotated genes: RNA polymerase I transcription regulator complex (12); transcription repressor complex (15); Cbf1-Met4-Met28 complex (3); RNA polymerase II transcription regulator complex (80); RNA polymerase III transcription regulator complex (9)
Aspect: cellular component
Evidence codes: IBA biological aspect of ancestor; IEA electronic annotation; IPI physical interaction; NAS non-traceable author statement

Genes annotated directly (18):
- GAL1 (galactokinase): part of, IPI PMID:11964151
- GAL3 (transcriptional regulator GAL3): part of, NAS PMID:18952899
- GAL80 (transcription regulator GAL80): part of, IPI PMID:11964151; NAS PMID:18952899
- GCR1 (transcription regulator GCR1): part of, NAS PMID:11333224; IPI PMID:8508768
- GCR2 (Gcr2p): part of, NAS PMID:11333224
- IME1 (transcription factor IME1): part of, NAS PMID:8628320
- MET28 (Met28p): part of, NAS PMID:22438580
- MET31 (Met31p): part of, NAS PMID:22438580
- MET32 (Met32p): part of, NAS PMID:22438580
- MET4 (Met4p): part of, NAS PMID:22438580
- MOT1 (DNA-binding ATPase): part of, IPI PMID:27255709
- OAF1 (oleate-activated transcription factor OAF1): part of, IPI PMID:12748191
- PIP2 (oleate-activated transcription factor PIP2): part of, IPI PMID:12748191
- RAP1 (DNA-binding transcription factor RAP1): part of, NAS PMID:11333224; IPI PMID:8508768
- RTG1 (Rtg1p): part of, IPI PMID:10848632
- RTG3 (Rtg3p): part of, IPI PMID:10848632
- SPT15 (TATA-binding protein): part of, IPI PMID:27255709; IEA
- UME6 (DNA-binding transcriptional regulator UME6): part of, NAS PMID:8628320

Genes annotated directly: part of, IBA (7):
- MFG1 (Mfg1p)
- VIR1 (Vir1p)
- TEC1 (Tec1p)
- SUB1 (chromatin-binding transcription coactivator SUB1)
- NRG2 (Nrg2p)
- NRG1 (transcriptional regulator NRG1)
- GCN4 (amino acid starvation-responsive transcription factor GCN4)

Further genes annotated to more specific terms (110):
TRI1 SSA2 GAL4 HAP1 SRB2 HAP5 MATALPHA2 TAF10 SSA1 RRN5 MED1 TUP1 CSE2 SOH1 RRN7 SSL1 ROX3 MED11 TFB2 TAF7 HHT2 TAF12 HHT1 TFA2 ARG82
SRB6 TAF14 HAP2 TFG2 ARG80 TFB3 SSL2 CCL1 TFA1 TFC6 BDP1 SRB7 HMRA1 MED2 RRN11 RAD3 RRN9 HAP3 TAF4 TFC7 HHF2 MED7 RRN6 MBP1 SAS5
TAF3 TFG1 GAL11 MED8 YAP1 SRO9 TOA2 INO4 CBF1 ARR1 SWI6 TAF5 YAP3 STB1 TAF11 TFB5 INO2 NUT2 CAD1 BUR6 KIN28 CYC8 TFC1 MCM1 XBP1
TAF2 SIF2 MED6 TOA1 ARG81 NRM1 RGR1 TFB6 RRN10 MATALPHA1 SRB4 TFC3 TAF13 SWI4 TFB1 NCB2 SIN4 SRB5 HAP4 PGD1 TAF1 TAF6 NUT1 MED4 TAF8
WHI5 TFC8 TFB4 TAF9 BRF1 UAF30 HHF1 YDJ1 YAR1 TFC4
